microRNA set: Bmpr2
Species: Mus musculus
Database: miEAA, miRTarBase mature

microRNAs (5):
mmu-miR-106a-5p, mmu-miR-17-5p, mmu-miR-20a-5p, mmu-miR-370-3p, mmu-miR-93-5p
